microRNA set: SMAD2/SMAD3:SMAD4 heterotrimer regulates transcription
Species: Homo sapiens
Database: miEAA, miRPathDB Reactome mature

microRNAs (49):
- hsa-let-7c-5p
- hsa-miR-125a-5p
- hsa-miR-1304-5p
- hsa-miR-130a-3p
- hsa-miR-144-5p
- hsa-miR-145-5p
- hsa-miR-148a-3p
- hsa-miR-154-5p
- hsa-miR-17-5p
- hsa-miR-185-5p
- hsa-miR-18a-5p
- hsa-miR-199a-5p
- hsa-miR-200b-3p
- hsa-miR-203a-5p
- hsa-miR-205-5p
- hsa-miR-212-3p
- hsa-miR-22-3p
- hsa-miR-23b-3p
- hsa-miR-24-3p
- hsa-miR-27a-3p
- hsa-miR-27b-3p
- hsa-miR-29b-3p
- hsa-miR-29c-3p
- hsa-miR-301a-3p
- hsa-miR-301b-3p
- hsa-miR-30c-5p
- hsa-miR-31-5p
- hsa-miR-323a-3p
- hsa-miR-34a-3p
- hsa-miR-34b-5p
- hsa-miR-34c-5p
- hsa-miR-3666
- hsa-miR-374b-5p
- hsa-miR-378a-3p
- hsa-miR-429
- hsa-miR-4295
- hsa-miR-449a
- hsa-miR-4533
- hsa-miR-454-3p
- hsa-miR-4746-3p
- hsa-miR-488-3p
- hsa-miR-590-5p
- hsa-miR-653-5p
- hsa-miR-6716-5p
- hsa-miR-675-5p
- hsa-miR-6765-5p
- hsa-miR-892b
- hsa-miR-92a-1-5p
- hsa-miR-98-5p
